Osteocytes
Homo sapiens, PanglaoDB

Organ: Bone
Germ layer: Mesoderm

Canonical markers (5):
EFNB2, FGF23, PDPN, PFN1, SOST
